GO term: sphingomyelin synthase activity
Species: Sus scrofa
Database: Gene Ontology annotations
Description: Catalysis of the reaction: 1,2-diacyl-sn-glycero-3-phosphocholine + ceramide = 1,2-diacyl-sn-glycerol + sphingomyelin.
Identifier: GO:0033188
Parent terms: is a phosphotransferase activity, for other substituted phosphate groups
Aspect: molecular function
Evidence codes: IBA biological aspect of ancestor; IEA electronic annotation; ISS sequence or structural similarity

Genes annotated directly (3):
- SAMD8 (sterile alpha motif domain containing 8): enables, IBA
- SGMS1 (sphingomyelin synthase 1): enables, IEA; ISS; IBA
- SGMS2 (sphingomyelin synthase 2): enables, IBA; IEA
